microRNA set: negative regulation of endothelial cell chemotaxis (GO:2001027)
Species: Rattus norvegicus
Database: miEAA, GO Annotations indirect mature

microRNAs (2):
- rno-miR-34a-3p
- rno-miR-34a-5p
